Organism: Homo sapiens
Source: Enrichr library PFOCR Pathways 2023
Set type: genes read from a pathway figure of a published paper
Resource: https://pfocr.wikipathways.org/

Genes (9):
TBK1, IL18, AIM2, IRF3, STAT2, IRF7, IFNAR2, IFNAR1, IRF9

Gene set: PMC5346332 F3
Study: PMC5346332
